microRNA set: positive regulation of Schwann cell migration (GO:1900149)
Species: Homo sapiens
Database: miEAA, GO Annotations mature

microRNAs (2):
hsa-miR-222-3p, hsa-miR-221-3p
